Disease: peripheral nervous system disease
Species: Homo sapiens
Database: Rat Genome Database disease ontology annotations
Description: A nervous system disease that affects the peripheral nervous system.
Identifier: DOID:574
Synonyms: peripheral nerve disease; peripheral nerve diseases; peripheral nervous system diseases; Peripheral Nervous System Disorders; PNS (peripheral nervous system) diseases; PNS Disease
Parent terms: is a nervous system disease
Child terms with annotated genes: autoimmune disease of peripheral nervous system (59); mitochondrial DNA depletion syndrome 6 (1); Harel-Yoon syndrome (1); leprosy (35); autonomic nervous system disease (71); mononeuropathy (162); peripheral nervous system neoplasm (148); polyneuropathy (124); neuritis (191); radiculopathy (3); nerve compression syndrome (4); neuropathy (2522); Tarlov Cysts (1); INTELLECTUAL DEVELOPMENTAL DISORDER WITH OR WITHOUT PERIPHERAL NEUROPATHY (1); Peripheral Nerve Injuries (43); Peripheral Neuropathy, Myopathy, Hoarseness, and Hearing Loss (1); Intellectual Developmental Disorder with Speech Delay and Axonal Peripheral Neuropathy (1); Neuralgia (63); Inherited Peripheral Neuropathy (2); Amyloid Neuropathies (12); Congenital Myopathy with Neuropathy and Deafness (1); Congenital Pain Insensitivity (21); diabetic neuropathy (80)
Further genes annotated only to more specific terms: 2660
Evidence codes: EXP inferred from experiment; IAGP association of genotype and phenotype; ISO sequence orthology

Genes annotated directly (60):
- PMP22 (peripheral myelin protein 22): EXP from CTD PMID:12427913
- GJB3 (gap junction protein beta 3): EXP from CTD PMID:11309368
- APOA4 (apolipoprotein A4): ISO PMID:2050689
- AURKA (aurora kinase A): EXP from CTD PMID:20864405
- NEFH (neurofilament heavy chain): EXP from CTD PMID:10447555
- PSMB1 (proteasome 20S subunit beta 1): EXP from CTD PMID:21228734
- GAN (gigaxonin): EXP from CTD PMID:19398414
- GLI1 (GLI family zinc finger 1): EXP from CTD PMID:20864405
- NPY (neuropeptide Y): EXP from CTD PMID:17686523
- IGF1R (insulin like growth factor 1 receptor): EXP from CTD PMID:20864405
- GJE1 (gap junction protein epsilon 1): EXP from CTD PMID:21228734
- ABCB1 (ATP binding cassette subfamily B member 1): EXP from CTD PMID:16950614
- MYOT (myotilin): EXP from CTD PMID:15111675
- CASP9 (caspase 9): EXP from CTD PMID:20864405
- ERBB4 (erb-b2 receptor tyrosine kinase 4): ISO PMID:14555954
- NGF (nerve growth factor): EXP from CTD PMID:15319252
- JUN (Jun proto-oncogene, AP-1 transcription factor subunit): EXP from CTD PMID:17686523
- GFAP (glial fibrillary acidic protein): EXP from CTD PMID:10447555
- LTC4S (leukotriene C4 synthase): ISO PMID:19908283
- CACNA1H (calcium voltage-gated channel subunit alpha1 H): EXP from CTD PMID:30552955
- ERCC3 (ERCC excision repair 3, TFIIH core complex helicase subunit): EXP from CTD PMID:20864405
- MBL2 (mannose binding lectin 2): EXP from CTD PMID:20864405
- RHOBTB2 (Rho related BTB domain containing 2): EXP from CTD PMID:20864405
- ATF3 (activating transcription factor 3): EXP from CTD PMID:17686523
- SLC12A6 (solute carrier family 12 member 6): EXP from CTD PMID:21245421
- CSF3 (colony stimulating factor 3): EXP from CTD PMID:9740541
- GSTT1 (glutathione S-transferase theta 1): susceptibility, IAGP PMID:21435719
- DYNC1I1 (dynein cytoplasmic 1 intermediate chain 1): EXP from CTD PMID:21228734
- SOD2 (superoxide dismutase 2): EXP from CTD PMID:20864405
- CDKN2A (cyclin dependent kinase inhibitor 2A): EXP from CTD PMID:23872714
- ALOX12 (arachidonate 12-lipoxygenase, 12S type): EXP from CTD PMID:20864405
- MMP3 (matrix metallopeptidase 3): EXP from CTD PMID:18754875
- CPT1C (carnitine palmitoyltransferase 1C): EXP from CTD PMID:20864405
- ABCC1 (ATP binding cassette subfamily C member 1 (ABCC1 blood group)): EXP from CTD PMID:20864405
- GSTP1 (glutathione S-transferase pi 1): EXP from CTD PMID:20979931 | severity, IAGP PMID:19223573
- PPARD (peroxisome proliferator activated receptor delta): EXP from CTD PMID:20864405
- PRKCE (protein kinase C epsilon): EXP from CTD PMID:20726883
- MT-ND1 (mitochondrially encoded NADH dehydrogenase 1): IAGP PMID:17684475
- TCF4 (transcription factor 4): EXP from CTD PMID:21228734
- IL6 (interleukin 6): EXP from CTD PMID:18270703
- TLR3 (toll like receptor 3): ISO PMID:20638911
- MYO5A (myosin VA): EXP from CTD PMID:20864405
- CYP2C8 (cytochrome P450 family 2 subfamily C member 8): EXP from CTD PMID:27736846
- ABCA1 (ATP binding cassette subfamily A member 1): EXP from CTD PMID:21245421
- SOX8 (SRY-box transcription factor 8): EXP from CTD PMID:20864405
- DAPK1 (death associated protein kinase 1): EXP from CTD PMID:23872714
- XK (X-linked Kx blood group antigen, Kell and VPS13A binding protein): EXP from CTD PMID:11761473
- ARTN (artemin): ISO PMID:18344995; ISO PMID:20302919
- ERCC4 (ERCC excision repair 4, endonuclease catalytic subunit): EXP from CTD PMID:20864405
- UCHL1 (ubiquitin C-terminal hydrolase L1): EXP from CTD PMID:16797537
- DPYD (dihydropyrimidine dehydrogenase): EXP from CTD PMID:20864405
- SERPINB2 (serpin family B member 2): EXP from CTD PMID:21245421
- PNPLA6 (patatin like domain 6, lysophospholipase): EXP from CTD PMID:20188121
- IGF1 (insulin like growth factor 1): EXP from CTD PMID:8866126
- TNFRSF10A (TNF receptor superfamily member 10a): EXP from CTD PMID:19652058
- MKI67 (marker of proliferation Ki-67): EXP from CTD PMID:20864405
- CTLA4 (cytotoxic T-lymphocyte associated protein 4): EXP from CTD PMID:21228734
- ERCC1 (ERCC excision repair 1, endonuclease non-catalytic subunit): EXP from CTD PMID:20979931
- ICAM1 (intercellular adhesion molecule 1): EXP from CTD PMID:21245421
- CACNA1B (calcium voltage-gated channel subunit alpha1 B): EXP from CTD PMID:22891239
